microRNA set: Gatsl2
Species: Mus musculus
Database: miEAA, miRTarBase mature

microRNAs (11):
mmu-miR-3065-5p, mmu-miR-324-3p, mmu-miR-298-5p, mmu-miR-329-3p, mmu-miR-665-3p, mmu-miR-709, mmu-miR-5135, mmu-miR-362-3p, mmu-miR-7b-5p, mmu-miR-183-5p, mmu-miR-24-3p
